# integral component of synaptic membrane

Organism: Homo sapiens
Source: miEAA, miRPathDB GO Cellular component mature

microRNAs (1):
- hsa-miR-6825-5p
